Transcription factor: SREBF1 (sterol regulatory element binding transcription factor 1)
Species: Homo sapiens
Database: ChEA3 tissue library, adipose
Content: genes co-expressed with the factor in samples of this tissue

Co-expressed genes (300):
PRRT4, LSS, ABCB8, MID1IP1, PNPLA3, APOE, ACO2, FADS2, PC, CLUH, DHCR7, SPHK2, ALDH1L1, PCYT2, ACSS2, FDPS, NR2F6, FASN, MVD, SLC38A12, RTN4RL1, PPIF, UBTD1, HACL2, LPCAT3,
DHCR24, FAM171A2, ADGRB2, LPIN1, ZBTB42, ANKRD9, SLC33A2, IVD, NFS1, SLC25A42, IDH2, TMPRSS5, MVK, SLC25A1, ME1, PLEKHH1, BCAT2, GPT2, ACAD10, TST, RAB40C, ZNHIT2, TAF6L, DBI, NDUFS2,
TM7SF2, CLPTM1, SLC25A11, SCAMP5, LDHD, ALDOA, KLHL25, CASTOR1, AACS, FADS1, IZUMO4, ACADS, NSDHL, C8orf82, GEMIN8P4, DVL2, TALDO1, TMEM53, FANCE, BSG, SCAP, CCDC106, ANKRD13B, GYS1, COL5A3,
ISOC2, THRSP, ARHGEF16, FRMD8, MKNK2, ALG12, ANKRD24, EBP, FGFRL1, SCD, FPGS, SLC66A1, INSIG1, MLF2, PRR18, APMAP, SDHA, DNAJC30, TMEM129, GPER1, OPLAH, TECR, MPST, NDUFV1, TXNRD2,
ACAT2, POMGNT1, LONP1, ACACA, BBLN, ADRM1, PIAS4, UFSP1, PWWP2B, PTDSS2, POR, MPC2, PDHA1, FASTK, NUDT16L1, IDI1, PSKH1, AP000344.4, TBC1D10A, CRAT, APOC1, SARS2, POLRMT, MSMO1, ABHD8,
SAC3D1, SCAMP3, DOLPP1, HMGCS1, TRPC4AP, G6PD, DLAT, NEUROG3, ACLY, BORCS6, TMEM161A, SHBG, RCC1L, CCND3, ADORA1, APEX2, HMGCR, GCDH, GPR37, DNAJC11, ZFTA, BCKDHB, SLC39A3, EVPLL, UQCC1,
ACSF2, UQCC3, PGP, SLC1A5, MBD3, PSMD3, MON1A, COQ9, EVI5L, OGFR, ATG4D, LETM1, NRL, SLC2A6, ACOT2, PANK4, MCRIP2, MRPL38, PDHB, EMC10, TP53INP2, RP11-96J19.4, TP53I13, STBD1, CDC34,
SHMT1, ZNF672, CDK5, NECAB3, PEX10, ZNF768, RHBDD3, PANK1, PGD, CXXC5, POLD2, PGRMC1, VPS37D, STK11, FAM53B, PEBP1, LBHD1, ERG28, FDFT1, TIMM13, MLST8, ZNF837, GPT, PCSK9, LGALS12,
DDX28, C14orf180, PLCH1, RHBDL1, TKT, ZNF787, MDH2, DOLK, B3GAT3, PCCB, TSFM, SLC25A22, AOC2, ATP5F1B, APOC1P1, LRRC47, SLC4A2, IMPDH1, GJD3, TSPO, MAPK8IP2, MRAP, FAHD1, RAC3, ITIH1,
DNAJA3, DDA1, QPRT, SIRT4, MMAB, NLRX1, TUSC1, EXTL3, PARS2, TUFM, TUBB2A, PRDX2, SCAND1, FAAP100, MEF2B, ACHE, SELENOO, NCLN, MRPL44, ECSIT, RPS2P32, TRAP1, OCA2, ACADVL, CIAO3,
ESRRA, MMP15, GPR62, MTG1, IRF2BP1, TLCD1, MTG2, OGDH, SLC27A4, ADAMTS13, NANOGP3, AGT, RP11-573D15.1, MCCC2, MAPK12, ACY1, GATD1, PXMP2, ALDH1B1, DMPK, MRPL4, ABHD16B, ECHDC1, COX10, ADCK5,
ENDOG, TMEM164, REEP6, ABCD1, PLCD4, PLA2G3, ATPAF2, NXPH4, PACSIN3, MTFP1, TMIGD2, MIEF1, ARMC6, PRUNE2, TARBP2, CEP170B, PIGQ, IMMT, PEX6, LARS2, SAMD1, ANTKMT, DHX30, SAMD10, STRN4
